# long-chain fatty acid import across plasma membrane (GO:0015911)

Organism: Homo sapiens
Source: miEAA, GO Annotations indirect mature

microRNAs (161):
hsa-miR-1910-3p, hsa-miR-6883-5p, hsa-miR-6737-3p, hsa-miR-3664-3p, hsa-miR-5787, hsa-miR-448, hsa-miR-155-5p, hsa-miR-30b-3p, hsa-miR-512-5p, hsa-miR-1224-3p, hsa-miR-185-3p, hsa-miR-4323, hsa-miR-4510, hsa-miR-6514-3p, hsa-miR-26b-5p, hsa-miR-4711-5p, hsa-miR-8485, hsa-miR-3937, hsa-miR-5586-5p, hsa-miR-6761-5p, hsa-miR-3184-3p, hsa-miR-6127, hsa-miR-3190-5p, hsa-miR-6499-3p, hsa-miR-6797-5p,
hsa-miR-455-5p, hsa-miR-4438, hsa-miR-4747-5p, hsa-miR-19a-3p, hsa-miR-4430, hsa-miR-6827-3p, hsa-miR-30d-5p, hsa-miR-214-5p, hsa-miR-485-5p, hsa-miR-3612, hsa-miR-4739, hsa-miR-1233-5p, hsa-miR-377-5p, hsa-miR-4498, hsa-miR-650, hsa-miR-6872-3p, hsa-miR-4728-5p, hsa-miR-6772-3p, hsa-miR-4745-3p, hsa-miR-5690, hsa-miR-19b-3p, hsa-miR-4478, hsa-miR-1321, hsa-miR-6516-5p, hsa-miR-4433a-3p,
hsa-miR-6783-5p, hsa-miR-92a-2-5p, hsa-miR-3151-5p, hsa-miR-6086, hsa-miR-6771-3p, hsa-miR-3135b, hsa-miR-4537, hsa-miR-1234-3p, hsa-miR-3689a-3p, hsa-miR-7157-3p, hsa-miR-4267, hsa-miR-6129, hsa-miR-320a-3p, hsa-miR-7977, hsa-miR-5001-5p, hsa-miR-7106-5p, hsa-miR-324-3p, hsa-miR-1827, hsa-miR-4283, hsa-miR-1260a, hsa-miR-6840-3p, hsa-miR-6516-3p, hsa-miR-7854-3p, hsa-miR-6134, hsa-miR-6130,
hsa-miR-1200, hsa-miR-4324, hsa-miR-3064-5p, hsa-miR-4434, hsa-miR-4495, hsa-miR-4768-3p, hsa-miR-4531, hsa-miR-6778-5p, hsa-miR-6799-5p, hsa-miR-3689c, hsa-miR-7107-5p, hsa-miR-3116, hsa-miR-1296-5p, hsa-miR-199a-5p, hsa-miR-3929, hsa-miR-3689b-3p, hsa-miR-4268, hsa-miR-148b-3p, hsa-miR-6511a-5p, hsa-miR-5008-3p, hsa-miR-1262, hsa-miR-1260b, hsa-miR-6515-5p, hsa-miR-6842-3p, hsa-miR-5703,
hsa-miR-7160-5p, hsa-miR-149-3p, hsa-miR-4725-3p, hsa-miR-4448, hsa-miR-340-3p, hsa-miR-661, hsa-miR-4638-5p, hsa-miR-4516, hsa-miR-4505, hsa-miR-1291, hsa-miR-3187-3p, hsa-miR-6811-3p, hsa-miR-6779-5p, hsa-miR-544b, hsa-miR-4529-5p, hsa-miR-2467-3p, hsa-miR-1225-3p, hsa-miR-7162-3p, hsa-miR-6780a-5p, hsa-miR-6884-5p, hsa-miR-4492, hsa-miR-5004-5p, hsa-miR-8064, hsa-miR-4257, hsa-miR-4756-5p,
hsa-miR-5196-5p, hsa-miR-1249-5p, hsa-miR-132-3p, hsa-miR-1914-5p, hsa-miR-665, hsa-miR-3652, hsa-miR-4684-5p, hsa-miR-22-3p, hsa-miR-6785-5p, hsa-miR-7151-3p, hsa-miR-2909, hsa-miR-7154-3p, hsa-miR-6133, hsa-miR-6882-3p, hsa-miR-335-5p, hsa-miR-4747-3p, hsa-miR-6780b-5p, hsa-miR-6870-3p, hsa-miR-6872-5p, hsa-miR-149-5p, hsa-miR-6807-5p, hsa-miR-4489, hsa-miR-455-3p, hsa-miR-510-5p, hsa-miR-3614-5p,
hsa-miR-4695-5p, hsa-miR-762, hsa-miR-1273h-5p, hsa-miR-150-5p, hsa-miR-6500-3p, hsa-miR-1538, hsa-miR-6504-5p, hsa-miR-4271, hsa-miR-484, hsa-miR-4779, hsa-miR-6894-5p
